# Nr6a1

Organism: Mus musculus
Source: miEAA, miRTarBase mature

microRNAs (2):
mmu-miR-181a-5p, mmu-let-7b-5p
